# RORB (RAR related orphan receptor B)

Organism: Homo sapiens
Source: ChEA3 tissue library, all tissues
Content: genes co-expressed with the factor in samples of this tissue

Co-expressed genes (300):
VSX2, NEUROD4, SLC1A7, LGR4, PCARE, ILDR2, IMPG2, MAB21L1, RBP3, ATOH7, NRL, FAT3, AMER2, ZNF704, CRB1, USH2A, CADPS, PDC, PCBP4, HMX1, ABCA4, RGS8, KCNS2, IMPG1, CHD7,
NBEA, DST, SORCS1, BAZ2B, PDE6H, SIX6, KALRN, POU4F2, CRYBG3, ANK2, RP1, PTPRQ, EYS, OTX2, ADGRV1, ADGRL3, PTPRD, NCAM1, RXRG, KCNV2, GNB3, CLASP2, EML1, PHIP, SORCS2,
CDHR1, ATRNL1, EPHB2, KIF1B, ALMS1, RIMS3, FOXN4, FRYL, SYT1, CSRNP3, RP3-403A15.5, CADM2, STON2, WDFY3, TMTC2, CNTN2, SACS, TMEM215, STOX2, PTPN13, CADM3, H4C5, GRM6, SRGAP3, TTLL7,
SYT11, ANO2, AGAP1, BLTP1, ZNF608, NR2E1, PCM1, DIRAS2, ZNF300P1, CELF3, KCNA2, ANKRD33B, SYNE2, SNAP91, RIMKLB, THAP12P2, PPM1L, AKT3, MAP2, MYO16, NRCAM, DACH1, LRP2, ZNF385D, NACAD,
PEX5L, PIK3R1, MACF1, DENND11, ROBO2, CLVS2, ROM1, MAB21L2, ANK3, SLC6A17, KIF5A, RUFY3, BSN, PPFIA2, TENM4, SLC4A8, SRRM4, MAP1B, PCDH9, KIF5C, REV3L, UNC80, RD3, AJAP1, NRXN1,
CTNNA2, CLASP1, ANKS1B, PLCH2, VXN, ADCY1, PLCG2, EPHA8, DCLK1, TMEM244, TET1, JPH4, OPCML, EPHA5, DLG2, HCN1, NRXN3, NFASC, MAP6, CHN1, DOCK3, KHDRBS3, ARHGAP21, SGIP1, KCNH5,
LRRTM2, DPYSL4, CHRNB2, FRRS1L, CCDC88A, MPDZ, SV2A, CRACD, FGD4, SCN3B, TULP1, RELN, CNIH2, KIF3A, ARHGEF12, INSM2, ADGRB3, PRDM13, NAPB, TCEAL5, GRK1, SCD5, SLC1A2, GUCY1A2, SLITRK5,
RP11-34P1.2, GRIN2A, APBB1, KIF1A, PHF24, BIRC6, INA, BRINP3, RALGAPA1, MTCL3, GALNT13, GPM6A, BRSK2, SLC22A17, SCN2A, B3GAT1, TULP4, ADAM22, GRIK2, KCNC2, SYP, ZNF292, PLEKHA1, LSAMP, APC,
ELFN1, TIA1, ACSL6, GABRA4, ZFHX4, DDHD1, PTPN5, ATCAY, ADCY2, SCN8A, MPPED2, ADGRL2, CEP170, ANKRD36, CAMK2N1, KRT18P6, B4GAT1, CREG2, NYAP1, PANK3, ZNF354C, PRPH, GRIA4, UBN2, ELAVL4,
FSD1L, PHYHIPL, RCOR2, STMN2, KIAA1614, PSD3, CLIP3, CEND1, AKAP6, GNAO1, RIMBP3C, GRIP1, DPYSL5, STON1, LONRF2, RIMS2, HECTD4, APBA1, AP000769.1, ZBTB18, CAMK2A, KIAA0408, IGSF9B, GRIN2B, STXBP1,
TUB, LHX3, FBXW7, FZD3, KMT2A, GPR137C, RXFP1, CAMK4, MAP1A, NELL2, RAB3A, RPS6KL1, CAMTA1, RAB6B, TUBA1A, PPP2R2C, CACNB4, PTPRG, CDK5R2, RBFOX3, LHX2, CSMD1, CPLX2, RIMS1, DLGAP1,
GDF11, ATP2B2, NDRG4, TOP2B, ENO2, ZNF483, ADD2, CBX5, MRPS21P3, ELAVL3, CADM1, ACVR2B, CRMP1, CTNND2, RTN4, ZBTB10, RUNDC3A, MTURN, SV2B, FSTL5, DTX4, APC2, CEP97, AGPAT4, DNM1
